Increased Exploration In New Environment (MP:0001415)
Mus musculus, Enrichr library KOMP2 Mouse Phenotypes 2022

Set type: genes associated with a phenotype
Resource: https://www.mousephenotype.org/

Genes (88):
Abca2, Abhd13, Actl6b, Actr5, Adcy1, Adora1, Ankle2, Ap4e1, Arih1, Atp1a3, Atp9a, Btf3, Cacna1b, Cacna1g, Cdkal1, Cep135, Clec16a, Cnih2, Cnksr2, Cntnap2, Cox4i1, Csnk1g1, Cyp4b1, Dbn1, Ddx24,
Dytn, Eif2a, Epb41l1, Ephb2, Exoc1, Focad, Foxe3, Frmd3, Gapvd1, Gpr153, Gtpbp2, Hdgfl3, Hnrnpc, Igsf9b, Il21r, Insl5, Ipo7, Itsn2, Kcnb1, Kcnc1, Kcnj6, Kcnq3, Klhl1, Krt32, Larp1,
Lcorl, Lrit3, Lrrtm1, Mbip, Mgst1, Mylip, Neurod2, Ppat, Ppfia3, Ppp1r9b, Ppp4r2, Ptchd1, Rab11fip4, Rhd, Rhoq, Satb1, Shisa7, Sipa1l1, Slc1a1, Slc25a1, Slc5a5, Slc6a7, Slitrk2, Snx14, Srbd1,
Stx16, Stxbp1, Tanc2, Tbc1d30, Tmem14a, Tmem240, Tmod2, Tppp, Trim66, Tspan7, Ttyh3, Vgf, Ykt6
